# motoneurons

Organism: Homo sapiens
Source: Harmonizome dataset GeneRIF Biological Term Annotations
Set type: biological term
Association: gene-biological term associations from literature-supported statements describing functions of genes
Measurement: association by literature curation

Genes (15):
- BAX (BCL2 associated X, apoptosis regulator)
- FAS (Fas cell surface death receptor)
- GBA2 (glucosylceramidase beta 2)
- GDNF (glial cell derived neurotrophic factor)
- GLRA1 (glycine receptor alpha 1)
- GRIA2 (glutamate ionotropic receptor AMPA type subunit 2)
- GRIN3A (glutamate ionotropic receptor NMDA type subunit 3A)
- LRP4 (LDL receptor related protein 4)
- MECP2 (methyl-CpG binding protein 2)
- PMP22 (peripheral myelin protein 22)
- SIGMAR1 (sigma receptor chaperone 1)
- SLIT3 (slit guidance ligand 3)
- SMN1 (survival of motor neuron 1, telomeric)
- SOD1 (superoxide dismutase 1)
- VAPB (VAMP associated protein B and C)
